Organism: Homo sapiens
Source: Gene Ontology annotations
Aspect: biological process
Evidence codes: IBA biological aspect of ancestor; IDA direct assay; IEA electronic annotation; IMP mutant phenotype; ISS sequence or structural similarity

Genes annotated directly (15):
- CD14 (CD14 molecule): involved in, ISS; IEA
- CD36 (CD36 molecule (CD36 blood group)): involved in, IDA (part of inflammatory response) PMID:20037584
- F2RL1 (F2R like trypsin receptor 1): involved in, IDA PMID:18622013
- HMGB1 (high mobility group box 1): involved in, IEA
- IFI35 (interferon induced protein 35): involved in, IDA PMID:29038465
- LBP (lipopolysaccharide binding protein): involved in, IDA PMID:11528597
- LTF (lactotransferrin): involved in, IMP (occurs in fibroblast) PMID:20345905
- LYN (LYN proto-oncogene, Src family tyrosine kinase): involved in, IDA PMID:17392283
- NINJ1 (ninjurin 1): involved in, ISS
- NR1H3 (nuclear receptor subfamily 1 group H member 3): involved in, IDA PMID:18511497
- PTPN22 (protein tyrosine phosphatase non-receptor type 22): involved in, IMP (occurs in macrophage) PMID:23871208
- TICAM2 (TIR domain containing adaptor molecule 2): involved in, IDA PMID:19412184; IMP PMID:22685567
- TIRAP (TIR domain containing adaptor protein): involved in, IMP PMID:19509286
- WDFY1 (WD repeat and FYVE domain containing 1): involved in, IMP PMID:25736436; IBA; IEA
- ZNRF1 (zinc and ring finger 1): involved in, IDA PMID:28593998

Complexes and other annotated entities (1):
- Amyloid-beta protein 42 oligomeric complex: involved in, IDA (occurs in microglial cell; part of microglial cell activation; has input TLR4) PMID:28912710

GO term: positive regulation of toll-like receptor 4 signaling pathway
Any process that activates or increases the frequency, rate, or extent of toll-like receptor 4 signaling pathway.
Identifier: GO:0034145
Synonyms: positive regulation of TLR4 signaling pathway; positive regulation of toll-like receptor 4 signalling pathway
Parent terms: is a regulation of toll-like receptor 4 signaling pathway; is a positive regulation of pattern recognition receptor signaling pathway
Regulates: positively regulates toll-like receptor 4 signaling pathway
